regulation of insulin secretion involved in cellular response to glucose stimulus
Homo sapiens, Gene Ontology annotations

Any process that modulates the frequency, rate or extent of the regulated release of insulin that contributes to the response of a cell to glucose.

Identifier: GO:0061178
Synonyms: regulation of insulin secretion in response to glucose
Parent terms: is a regulation of insulin secretion; is a regulation of cellular localization
Regulates: regulates insulin secretion involved in cellular response to glucose stimulus
Child terms with annotated genes: positive regulation of insulin secretion involved in cellular response to glucose stimulus (37); negative regulation of insulin secretion involved in cellular response to glucose stimulus (8)
Aspect: biological process
Evidence codes: IDA direct assay; IEA electronic annotation; IMP mutant phenotype; ISS sequence or structural similarity

Genes annotated directly (12):
- ABCA12 (ATP binding cassette subfamily A member 12): involved in, ISS; IEA
- ADCY5 (adenylate cyclase 5): involved in, IMP PMID:24740569
- BRSK2 (BR serine/threonine kinase 2): involved in, IMP PMID:22669945; ISS
- CDK16 (cyclin dependent kinase 16): involved in, IMP PMID:22798068; IEA
- FOXA2 (forkhead box A2): involved in, ISS
- KCNK16 (potassium two pore domain channel subfamily K member 16): involved in, ISS
- NR1D1 (nuclear receptor subfamily 1 group D member 1): involved in, ISS; IEA
- NR1H4 (nuclear receptor subfamily 1 group H member 4): involved in, IDA PMID:20447400
- SLC9B2 (solute carrier family 9 member B2): involved in, IEA
- SRI (sorcin): involved in, ISS; IEA
- STXBP4 (syntaxin binding protein 4): involved in, IDA PMID:12855681
- ZBED6 (zinc finger BED-type containing 6): involved in, IEA

Further genes annotated to more specific terms (44):
ABCC8, ADCY8, ADRA2A, ALDOA, ARRB1, BAIAP3, C2CD2L, CACNA2D1, CACNG4, CAMP, CARTPT, DYNLL1, EFNA5, EPHA5, GCG, GHRL, GNAS, GPLD1, GPRC6A, HLA-DRB1, JAGN1, KLF7, MLXIPL, MRGPRE, NADK,
NMU, OSBP, OXCT1, PDE8B, PIM3, PLA2G6, PPARD, PPP3CB, PRKN, RAC1, RFX6, SLC2A2, STX4, SYBU, TRPA1, TRPM4, TRPM5, TUNAR, UCP2
